Organism: Homo sapiens
Source: Harmonizome dataset GO Biological Process Annotations 2025
Set type: biological process
Association: gene-biological process associations from curated gene annotations
Measurement: association by literature curation

Genes (303):
TREX1 CHRNA4 DOT1L SMARCB1 ASF1A DNASE2 WDHD1 RAD9B RBMS1 DUT ZBTB1 BLM PDS5A POLA2 DNA2 EXO1 RRAD MUS81 RAD51AP1 SPO11 MCM10 CDK2 RECQL RAD50 USP3
CDK1 MCM8 MEI4 UBE2N POLE2 CDC34 TDG GTF2H3 TOP3A ACTR8 UPF1 DCLRE1B HID1 RFC5 ORC3 ZNF827 CENPS-CORT HMGB1 NUDT15 MCM9 LIG4 ATM RAD51B RAD51D CDC6
ZNF365 MSH2 NOP53 POLH MEN1 MCRS1 PARK7 GRWD1 LTO1 ZPR1 RPA3 ACTL6A APLF ALKBH3 TRIM28 HUS1 MCM5 RAD9A LRIG1 EXD2 NEIL3 DCLRE1C RPA4 SLX1A ORC4
RECQL4 UBE2T FANCA ISG20 SLC25A15 XRCC3 PRKDC POLD3 KMT5B POLR1B HELB YY1 RMI1 ENDOV POLI FEN1 INO80C UCHL5 PWWP3A SET FAN1 FBH1 DDB1 CSNK1E ZNF83
PURA TERF2 MSH3 LRIF1 OGG1 PCLAF THAP9 BARD1 USP45 NT5E NSMCE4A LRWD1 STN1 DNASE1L3 NME3 FYRD1 POLG2 FMR1 XRCC6 NEIL1 PSME4 POLL HORMAD1 NT5M KMT5C
RMI2 TOP3B ALKBH1 PDS5B AXIN2 BRCA1 TREX2 DNASE1L1 SMARCA5 ORC5 DONSON INO80D FBXO4 PNKP LONP1 SYNCRIP MCM7 FBXO6 CHD1L SERPINA2 SP100 SMARCAD1 PARP1 ACD SSBP1
TICRR A1CF MCM6 TCF7L2 XPC MNAT1 SUMO1 RRM2B MGMT NABP2 NUDT1 HMGB3 APEX1 UVRAG TERF1 PARP2 INIP GTF2H1 PRIM1 DNASE1L2 MCM4 PARG ERCC6 CTC1 VCP
UBE2B WRN INO80 TDP1 REC114 NPM1 HLTF DFFB RAD21 TIMELESS TYMS RAD52 RUVBL2 CHEK1 PTGES3 XRCC2 NOC3L POLA1 KIN REXO4 SMC1A TOPBP1 MACROH2A1 APOBEC1 NFRKB
HUS1B GLRX2 GTF2H4 ARTN RFC4 ZNF668 POLGARF MBD4 FAM111B RFC2 MCM3 ERCC4 POLR1A RECQL5 ERCC3 TDRD3 FANCC SETMAR RBBP8 FANCL ERCC6L TERT SLC25A2 UBE2V2 RAD54L
SMARCAL1 XPA RAD51C CDC45 POLD1 TOP1 HINFP MSH6 RPS3 ERCC1 SLX4 UBE2U TOP6BL NHEJ1 PRIM2 INO80E HMGB2 FANCG NAP1L1 SAMHD1 DDB2 RFC3 TOP2A INO80B RRM1
POLD2 DNASE1 ADPRS EID3 GADD45A ERCC5 FAM111A DCTPP1 TTF2 ORC6 DNTT XRCC5 RUVBL1 ACTR5 ENDOG LOC102724560 RAD17 POLE BRIP1 MRE11 RTEL1 EP400 NTHL1 CNBP TERF2IP
KPNA2 NABP1 BTG2 RAD18 POLK POLE3 NSMCE3 UBE2A MUTYH SUPV3L1 RAN ZRANB3 TFPT LRIG3 TOP1MT TOP2B RAD51 RAG1 PTMS GEN1 RNASEH2A INTS3 IHO1 PARP4 REV1
HNRNPAB PARP3 ATRIP

Gene set: DNA metabolic process
Any cellular metabolic process involving deoxyribonucleic acid. This is one of the two main types of nucleic acid, consisting of a long, unbranched macromolecule formed from one, or more commonly, two, strands of linked deoxyribonucleotides. (Gene Ontology, GO_0006259)
Link: http://amigo.geneontology.org/amigo/term/GO:0006259
